# GDP-L-fucose synthase activity

Organism: Drosophila melanogaster
Source: Gene Ontology annotations
Aspect: molecular function
Evidence codes: IBA biological aspect of ancestor; IDA direct assay; IEA electronic annotation

Catalysis of the reaction: GDP-L-fucose + NAD+ = GDP-4-dehydro-6-deoxy-D-mannose + NADH + H+.

Genes annotated directly (1):
- Gmer (GDP-4-keto-6-deoxy-D-mannose 3,5-epimerase/4-reductase): enables, IDA PMID:16650000; IEA; IBA

Identifier: GO:0050577
Parent terms: is a oxidoreductase activity, acting on the CH-OH group of donors, NAD or NADP as acceptor
